Relations of Homo sapiens LGALS4 in curated interaction databases, through Pathway Commons

LGALS4 interacts with ARPC3 (IntAct/BioGRID/HPRD) [PMID 16169070]; BANP (IntAct/BioGRID) [PMID 32296183]; CDKN2A (BioGRID) [PMID 7604013]; CEP55 (IntAct/BioGRID) [PMID 32296183]; CFTR (IntAct/BioGRID) [PMID 17110338]; ELOB (BioGRID) [PMID 7660122, 9122164]; ELOC (BioGRID) [PMID 7660122, 9122164]; EXOSC8 (BioGRID) [PMID 7604013]; EYA2 (IntAct/BioGRID) [PMID 32296183]; GOLGA6L9 (IntAct/BioGRID) [PMID 32296183]; HIF1A (BioGRID) [PMID 17942596]; HOMEZ (BioGRID) [PMID 32296183]; HOXA1 (IntAct/BioGRID) [PMID 32296183]; HSF2BP (IntAct/BioGRID) [PMID 32296183]; KIAA1549 (IntAct/HPRD) [PMID 16169070]; KIF20A (BioGRID) [PMID 31586073]; KRTAP11-1 (IntAct/BioGRID) [PMID 32296183]; MICALL2 (BioGRID) [PMID 36307841]; MLH1 (IntAct/BioGRID) [PMID 20706999]; NCKIPSD (IntAct/BioGRID) [PMID 32296183]; RFX6 (IntAct/BioGRID) [PMID 32296183]; RRAS2 (IntAct/BioGRID/HPRD) [PMID 16169070]; SLC28A3 (IntAct) [PMID 26481311]; TENM4 (IntAct/BioGRID) [PMID 32296183]; TOX2 (IntAct/BioGRID) [PMID 32296183].